Kinase: PLK3 (polo like kinase 3)
Species: Homo sapiens
Database: KEA3, GTEx.coexp library
Content: genes co-expressed with the kinase across GTEx samples

Co-expressed genes (300):
ABHD5, ADAM8, ADAMTSL4-AS1, ADCY7, ADGRE2, ADGRE5, ADGRG3, AGO2, ANXA2R, AOAH, ARAP1-AS2, AREG, ARF6, ARHGAP30, ARHGAP45, ARHGDIA, ARID5A, ARPC2, ARPC4, ARRB2, ASTL, ATG2A, ATG7, ATOSB, B3GNT8,
BCL10, BCL3, BIN3, BST1, C5AR1, C5AR2, CARD19, CASP4, CASP8, CCR4, CD101, CD300C, CD300E, CD300LB, CD40LG, CD55, CD7, CD96, CD99P1, CDA, CDC42SE1, CEACAM3, CEBPB, CHIC2, CLEC5A,
CLEC7A, CLIC1, CMTM7, CNN2, CSGALNACT2, CSRNP1, CXorf38, CYTH4, CYTIP, DEDD2, DEF6, DENND1C, DENND3, DGCR11, DHX34, DOK2, DUSP1, DYNLT4, EIF4A3, ELF4, ELL, EMP3, EREG, ERF, ERICH1,
FAM157A, FBXW4P1, FCAR, FCHSD1, FERMT3, FGD3, FLT3LG, FMNL1, FXYD5, FYB1, GCNT7, GLA, GMIP, GNA15, GNB2, GPR132, GPSM3, GRAP2, GRK6, GTPBP1, H1-3, H1-4, H2AC20, H2BC4, H3-3A,
HAVCR2, HBA2, HBB, HCAR2, HCAR3, HCST, HECA, HELB, HELZ2, HLA-B, HLA-L, HPSE, ICOS, IER2, IFNGR2, IL12RB1, IL17RA, IL1RAP, INE1, ITGAX, ITPKC, ITPRIP, JUNB, KAT6A, KDM6B,
KLRB1, KLRD1, LAPTM5, LCP2, LILRB2, LILRB3, LIMK2, LINC00937, LINC02649, LITAF, LRRC57, LSP1, LUCAT1, MAP2K3, MAP3K8, MCL1, MCTP2, MEFV, METRNL, MIDN, MLKL, MPIG6B, MPZL3, MSN, MXD1,
MXD3, MYD88, N4BP1, NAMPT, NBEAL2, NCF2, NCR1, NDEL1, NFKBID, NINJ1, NLRP3, NOD2, NRM, NUTM2B-AS1, NXT1, OSCAR, OSM, OSTF1, PADI4, PCED1B-AS1, PELATON, PELI1, PGS1, PIGA, PIK3R5,
PILRA, PIM1, PITX1-AS1, PLAUR, PLP2, PLSCR3, PNP, POU5F1P3, PPCDC, PPP1R15A, PPP1R15B, PPP1R18, PPP4C, PRAM1, PRKCH, PRKD2, PSTPIP1, PTPRE, PXN-AS1, PYCARD, PYHIN1, R3HDM4, RAB35, RAB43, RAB44,
RAB8A, RABGEF1, RAC2, RAP2B, RARA, RARA-AS1, RASSF1, REL, RELA, RELB, RELT, RHBDF2, RHOG, RILPL2, RIN3, RIPK2, RIT1, RMC1, RNASEK, RNF135, RNF149, RNF166, RNF24, RP2, RUBCNL,
SAMSN1, SBNO2, SEMA3F-AS1, SERTAD1, SERTAD2, SERTAD3, SH2D2A, SH3BGRL3, SH3BP1, SH3TC1, SHISAL2A, SIGLEC7, SIPA1, SIRPB1, SLA2, SLC10A3, SLC11A1, SNHG15, SNORA48, SNORA68, SNORA70, SNORD10, SNORD12B, SNORD35A, SNORD35B,
SNORD83B, SNORD89, SP110, SPI1, STK10, STK17B, STX11, STX4, STX5, SYTL3, TAGAP, TAGLN2, TBC1D10A, TBC1D2, TET2, TGFB1, THEMIS2, TICAM1, TLE3, TLR2, TMIGD2, TNFRSF10A, TNFRSF1B, TNFSF13B, TNFSF8,
TRADD, TREM1, TREML3P, TRIM38, TSPAN32, TSPO, TXK, UBALD2, UNC13D, UPP1, USP4, VASP, VAV1, VPS37B, VTI1A, WAS, ZBP1, ZC3H12A, ZC3HAV1, ZDHHC18, ZNF394, ZNF410, ZNF586, ZNFX1, ZYX
